Organism: Homo sapiens
Source: ChEA3 tissue library, ovary
Content: genes co-expressed with the factor in samples of this tissue

Co-expressed genes (300):
OBSCN TNS2 SETD1B IRF7 GIGYF1 MEGF6 NISCH ADGRA2 TBC1D22A PLXNB2 TNXB LRP1 NLRC5 PHLDB1 UNKL PML HHIPL1 LTBP3 TNK2 TCIRG1 HELZ2 CRB2 ANKDD1A DTX2P1 SLC26A11
BNC2 TBC1D10C FAM193B PARP10 MYO15B FAM163A SGSH PKD1P1 FEZF2 IL16 CSF1 PCNX3 ENO2 SMPD3 CAPN15 ARAP1 MIB2 WDR90 ARVCF SBK1 PPFIBP2 ENGASE CLCN7 NOTCH1 GSE1
SHANK3 OGFR TNRC18 FBXO46 TMEM119 IGSF9 FCSK SLIT3 STAB1 CTBP1 WASH6P KDM4B NEURL4 CXXC1 DGKA MINK1 TRIM56 MXRA8 ACAP3 GAS1 FBLN2 MLLT6 PCDH17 RP11-1212A22.1 SNED1
PLVAP MNMIP1 ANO9 NHSL2 ADAMTS7 MAU2 CARD11 KMT2B ZGPAT ACCS CARNS1 SIN3B AHDC1 SH3TC1 SEPTIN5 MNT SLC35E2A AP000347.2 DSCAML1 LDB3 TIMM29 FAM20C IFT140 DGKQ TRAPPC12
FOXK1 CSPG4P10 CROCC MAS1 MYO9B CYBC1 CTDSP1 PRKD2 CEP170B ULK1 RREB1 RAI1 NCOR2 INF2 AKNA PSD4 PLA2G7 PODN TTLL3 VEGFB VWF H6PD SLC25A6P5 ADAMTS10 SLC22A20P
HDAC5 SH2B1 SDHAP2 DLGAP4 D2HGDH RNASE10 DNHD1 SIAE PPP6R1 MXD4 SHFL DOCK6 HMCN2 JMJD7-PLA2G4B PLXNB1 LEMD2 PLXND1 MAP2K7 MDGA1 RPTOR RABEP2 DYRK1A LTBP4 MECP2 WDR24
DOCK8-AS1 CICP14 MEF2D MTRNR2L4 SEMA4D UNC5B IKBKB TRADD FNIP2 CUL7 EFEMP2 PKD1P5 ADCY7 CCDC88B FCGR2A ALS2CL JAG2 DNASE1 FOXO3B MAMDC4 TNFRSF1B PLEKHM1 HDAC4 COL16A1 TPPP
TRANK1 IGHMBP2 NOS1 ZNF618 ZNF710 GAK FNTB NPEPL1 TLE3 SEPTIN1 CD99P1 DDX41 SLC39A6 NPHP4 KMT2D NFATC4 DAB2IP ARHGEF10L CUL9 PDGFRB ZMIZ2 LASP1NB SYNGAP1 SCNN1D RBM33
CCDC88C ACAP1 CELSR1 DHX58 FAM180B PLEKHG5 ARHGAP4 MICALL2 STUM FERMT3 AEBP1 TRAF1 SLC15A3 RBCK1 ARFRP1 CHFR ANKRD13D NLRC3 MAPK8IP3 NEURL3 GRAMD4 PACS2 PIK3R6 SCAP IGFBP1
RAD9A TTYH3 SBF1 CTC1 TBC1D17 BEST1 PRR12 SRCAP HCFC1 LLGL1 GNPTG ELN PPP1R16A DNM1P47 ASPNAT LRP5 TMEM127 PPARGC1B CD22 CALCOCO1 NKD1 NPIPB4 SCN2B HSPA7 KIF21B
PKNOX2 MAN2C1 SLC38A10 LMTK1 LMF1 MGRN1 ARID1A ZNF483 PPP1R9B RBM14-RBM4 ERG AMDHD2 EXOC3L4 ARID5A SBNO2 LDLRAD4 SEMA4C MAPKAPK5P1 ITGB4 TMEM94 FLI1 HIVEP3 NFATC1 IFNL3 FOXN3
GRK2 RNH1 RARA GTPBP1 TMC5 LARP7P3 PKD1P6 UPK3B ABTB1 A4GALT TBC1D2B CDH26 CLEC16A HSPB1 ARHGAP27 CD93 IQCN MAST3 ZNF75A NYAP1 LIMS2 TYMP FAM193A BRD9 TECPR1

Transcription factor: ZFHX3 (zinc finger homeobox 3)
